Organism: Homo sapiens
Source: Enrichr library Rummagene signatures
Set type: gene sets mined from supplementary tables of open-access papers
Resource: https://rummagene.com/

Labelled up (51):
NR4A1, PRG4, PLAG1, CLDN4, POSTN, MX2, HPCAL4, CLEC4F, IFI44L, ZNFX1, CDKN1A, TRIM66, BDNF, FMN2, TIGD4, FA2H, SIK1, PEBP1, PAPPA2, SOCS2, CUX2, SIGLEC24P, SIGLECL1, RPRM, CDO1,
BTG2, TEX14, CCDC146, GALNT15, SDC4, ASB14, PLSCR5, ACVR1C, TENT4B, DUS1L, PIM1, NETO1, IER3, ADRA2A, RORC, MX1, EIF2AK2, SIGLEC1, CD5L, NR4A2, MANEAL, CISH, RBM7, RAP1GAP, SMG1,
AK5

Gene list: PMC7838615-Table 1.XLSX-up-regulated-Unnamed 1
Study: PMC7838615
